Transcription factor: FOXN1 (forkhead box N1)
Species: Homo sapiens
Database: ChEA3 tissue library, lymphatic
Content: genes co-expressed with the factor in samples of this tissue

Co-expressed genes (300):
PAX1, DEFA6, CCL25, ST8SIA2, FAM163A, PRSS16, TBATA, PSMB11, CYP26B1, SLC46A2, HES3, PRKCG, DMRT2, IRS4, KRT19P1, JPH1, ASCL1, RAG1, CD1B, CD1E, EPX, RP1-37N7.5, AC104389.2, CALN1, SLIT1,
FOXO6, GRAP2, SMPD3, ELOVL4, CLEC2L, AGTR2, PNMA8A, COL17A1, MAPK4, RAG2, GAL3ST4, KRT5, NAT14, RAB42, ADA, PAFAH2, OLFM3, ZBED2, STMN1, TCF7, SSTR3, CBX2, GABRA1, EMILIN3, MTA3,
CIB2, RP11-872D17.8, LIN28B, KRT31, FATE1, TRBV4-3, EPHB6, CD1A, UHRF1, S100A14, SLC17A8, ABCD3, PTCRA, TUBB, GJB6, TMEM72, TERT, PTP4A2, CCR9, ADORA2A, PITPNM2, CAPN11, STOX1, HDAC7, PKP1,
CNTNAP2, NKAIN4, CFC1, ZNF750, CD4, CD3G, CD8B, GSE1, BHLHE23, C11orf16, IL36A, HS3ST6, TRBV4-1, OR7E122P, LSM3P3, PABPC4L, FBXL12, IL17REL, OR10AC1, PLEK2, TRBV12-4, CRIPTO, GAS2L1P1, LETM1, TOP2A,
DEFA8P, KCNIP3, UGT3A2, MAP1A, PSIP1, IKZF2, CHRM2, TCF12, NXPH2, SLC7A3, SSBP3, CAPSL, TMPO, TP63, AXIN2, GLI2, EDEM1, E2F2, CRYGN, PTGDR2, KCNA1, TRBV12-3, KRT32, MYB, NTF4,
TRBV12-5, TRBC2, NUCB2, CAPN6, AQP3, DLEU7, TRBV5-1, CTB-147C22.3, NLGN4X, DDR1, EPHA1, MAL, MOB1B, CTB-14A14.2, COL27A1, LZTFL1, CD3E, SLC35F3, KRT8P8, LMNB1, ANHX, PTPRD, NPPC, IGF2BP1, PRL,
GPC2, TRBV9, PTK7, FOXD4L3, PLTP, TFDP2, C22orf31, LIG4, DCC, HMGN2, WNK2, SH2D1A, FRMD1, SCAI, SH2D7, IGDCC4, LAIR1, PNMA8B, CHRNA3, DSC3, ITM2A, PPP2R3B, RPS18P9, XCR1, PLCL1,
COL11A2, CYP2U1, THEMIS, PEX5, CDH3, ARHGAP19, CCR12P, EPHX2, COL6A6, CBFA2T3, CD1C, CAMK4, NPTX1, NSD2, CSH1, NREP, CTCF, NPFFR2, SMARCA4, LBR, IGHVIII-67-4, BCL11B, PXYLP1, LY75, SAMD1,
KCNA2, LEF1, KLF13, CHD1, MKI67, COL26A1, SMC4, TRBV20-1, DSG3, UTF1, ZNF496, NRK, HMGB1, HOMER2P2, SOX4, MNS1, KREMEN2, RMND5A, SBK1, GUCY2F, CCDC8, APBB1IP, GALNT7, TRBV7-2, RPL3P7,
HNRNPA1, KIAA1549, PPP1R1C, ENTHD1, SLC27A6, CYMP, OR10R1P, SH3GL3, RP1-232L24.2, IRS1, ACTG1, TRBV6-1, ADGRG2, GPR31, TSC22D1, CD8A, NNAT, KRT8P11, SLC29A1, CST4, ATP10B, TTC7A, ADGRB2, DAPK1, RNASEH2B,
TRAV2, SOWAHA, DGKA, SH3TC1, PITHD1, NEUROG1, CUX1, CLEC1A, RP11-766F14.2, HAO2, HSPA8P20, TOP2B, NCAPD2, TPX2, TRBV4-2, ELFN1, RAD21, PDYN, TRBV6-5, CHD4, AC016708.2, TRBV6-2, H1-10, TRBV10-3, IDH3A,
VASH2, CD8B2, MTCYBP16, SCN7A, PLXDC1, LRRC14B, TYMS, MEST, ARHGAP42, DLGAP5, CDT1, TRBV6-3, RBBP4, CLDN19, BUB1B, STAG2, SUZ12, TENM1, NEURL3, PAX9, DPP6, SCN2B, ARHGEF7, BEST3, HDAC4
